GO term: pyruvate dehydrogenase (acetyl-transferring) activity
Species: Saccharomyces cerevisiae S288C
Database: Gene Ontology annotations
Description: Catalysis of the reaction: N(6)-[(R)-lipoyl]-L-lysyl-[protein] + pyruvate + H+ = N(6)-[(R)-S(8)-acetyldihydrolipoyl]-L-lysyl-[protein] + CO2.
Identifier: GO:0004739
Synonyms: pyruvate dehydrogenase (lipoamide) activity
Parent terms: is a oxidoreductase activity, acting on the aldehyde or oxo group of donors, disulfide as acceptor
Aspect: molecular function
Evidence codes: IBA biological aspect of ancestor; IEA electronic annotation; IMP mutant phenotype; NAS non-traceable author statement; RCA reviewed computational analysis

Genes annotated directly (2):
- PDB1 (pyruvate dehydrogenase (acetyl-transferring) subunit E1 beta): enables, IMP PMID:8433986; IEA; IBA; RCA (part of pyruvate decarboxylation to acetyl-CoA; occurs in cytosol; has input pyruvate; has input hydron; has input Enzyme N6-(lipoyl)lysine)
- PDA1 (pyruvate dehydrogenase (acetyl-transferring) subunit E1 alpha): enables, IMP PMID:11589696; IEA; IBA; RCA (part of pyruvate decarboxylation to acetyl-CoA; occurs in cytosol; has input pyruvate; has input hydron; has input Enzyme N6-(lipoyl)lysine)

Complexes and other annotated entities (1):
- Mitochondrial pyruvate dehydrogenase complex: enables, NAS PMID:18180296
